structural constituent of presynaptic active zone
Gallus gallus, Gene Ontology annotations

The action of a molecule that contributes to the structural integrity of a presynaptic active zone.

Identifier: GO:0098882
Synonyms: structural constituent of active zone
Parent terms: is a structural constituent of synapse
Aspect: molecular function
Evidence codes: IBA biological aspect of ancestor; IEA electronic annotation

Genes annotated directly (3):
- BSN (bassoon presynaptic cytomatrix protein): enables, IBA; IEA
- CTBP2 (C-terminal binding protein 2): enables, IEA
- PCLO (piccolo presynaptic cytomatrix protein): enables, IBA; IEA

Genes annotated directly: enables, IBA (6):
ERC2, ERC1, RIMS3, RIMS1, RIMS4, RIMS2
